GO term: cognition
Species: Rattus norvegicus
Database: Gene Ontology annotations
Description: The operation of the mind by which an organism becomes aware of objects of thought or perception; it includes the mental activities associated with thinking, learning, and memory.
Identifier: GO:0050890
Parent terms: is a nervous system process
Child terms with annotated genes: learning or memory (388); sensory processing (2)
Aspect: biological process
Further genes annotated only to more specific terms: 367
Evidence codes: IBA biological aspect of ancestor; IEA electronic annotation; IEP expression pattern; IMP mutant phenotype; ISO sequence orthology; ISS sequence or structural similarity; TAS traceable author statement

Genes annotated directly (14):
- Adora1 (adenosine A1 receptor): involved in, IMP PMID:19307960
- App (amyloid beta precursor protein): acts upstream of or within, ISS; ISO
- Bdnf (brain-derived neurotrophic factor): involved in, IEP PMID:20852970
- Bglap (bone gamma-carboxyglutamate protein): involved in, ISS; ISO
- Chrm1 (cholinergic receptor, muscarinic 1): involved in, IEA
- Fam107a (family with sequence similarity 107, member A): involved in, ISS; ISO
- Gpr158 (G protein-coupled receptor 158): involved in, ISS; ISO
- Hrh3 (histamine receptor H3): involved in, IMP PMID:17327487
- Htr4 (5-hydroxytryptamine receptor 4): involved in, TAS PMID:11986365
- Mfsd2a (MFSD2 lysolipid transporter A, lysophospholipid): acts upstream of, ISO
- Mgat3 (beta-1,4-mannosyl-glycoprotein 4-beta-N-acetylglucosaminyltransferase): acts upstream of or within, ISS; ISO
- Ptchd1 (patched domain containing 1): involved in, IBA; IEA; ISO
- Taar5 (trace amine-associated receptor 5): involved in, ISS; IEA; ISO
- Th (tyrosine hydroxylase): involved in, IEP PMID:20096955; IBA; IEA

Genes annotated directly: involved in, ISO (25):
C5ar1 Chmp2b Chrna4 Chrna7 Chrnb2 Cux2 Cyfip1 Dgcr2 Dop1b Gnas Hoxa1 Jakmip1 Lhcgr Lins1 Magt1 Mettl23 Nf1 Nsun5 Or52b4 Rp9 RT1-Da Slc1a4 St3gal4 Stra6 Tmprss11e

Genes annotated directly: involved in, IEA; ISO (11):
Cbr3, Chd7, Ctns, Gpr155, Grm5, Gtf2a1l, Nipbl, Setd5, Shroom4, Sobp, Tusc3

Genes annotated directly: acts upstream of or within, ISO (17):
- Rtl4 (retrotransposon Gag like 4)
- Atp1a3 (ATPase Na+/K+ transporting subunit alpha 3)
- Comt (catechol-O-methyltransferase)
- Slc6a3 (solute carrier family 6 member 3)
- Ulk4 (unc-51 like kinase 4)
- Bcl7a (BAF chromatin remodeling complex subunit BCL7A)
- Garem2 (GRB2 associated regulator of MAPK1 subtype 2)
- Ankrd11 (ankyrin repeat domain 11)
- Ndufs4 (NADH:ubiquinone oxidoreductase subunit S4)
- Slc8a2 (solute carrier family 8 member A2)
- Kmt2a (lysine methyltransferase 2A)
- Washc4 (WASH complex subunit 4)
- Chl1 (cell adhesion molecule L1-like)
- Kcnq2 (potassium voltage-gated channel subfamily Q member 2)
- Dcaf11 (DDB1 and CUL4 associated factor 11)
- Gmppa (GDP-mannose pyrophosphorylase A)
- Abcg2 (ATP binding cassette subfamily G member 2)
